Organism: Mus musculus
Source: Mouse Genome Informatics, Mammalian Phenotype annotations of single-gene genotypes

Genes whose perturbation gives this phenotype (16):
- Ank1 (ankyrin 1, erythroid): Ank1<nb>/Ank1<nb>
- Cbx4 (chromobox 4): Cbx4<tm1.2Gxu>/Cbx4<tm1.2Gxu> PMID:23362346
- Crkl (Crk like proto-oncogene, adaptor protein): Crkl<tm1Imo>/Crkl<tm1Imo> PMID:11242111
- Fgfr2 (fibroblast growth factor receptor 2): Fgfr2<tm3Dsn>/Fgfr2<tm3Dsn> PMID:11180951
- Foxn1 (forkhead box N1): Foxn1<nu-Y>/Foxn1<nu-Y>; Foxn1<tm1Tbo>/Foxn1<tm1Tbo> PMID:8629026; Foxn1<nu>/Foxn1<nu> PMID:7405870; 3 more
- Ikzf1 (IKAROS family zinc finger 1): Ikzf1<tm2Kge>/Ikzf1<tm2Kge> PMID:8986714
- Il13ra1 (interleukin 13 receptor, alpha 1): Il13ra1<tm1Zagh>/Il13ra1<tm1Zagh> PMID:22351937
- Kat6a (K(lysine) acetyltransferase 6A): Kat6a<tm1Avo>/Kat6a<tm1Avo> PMID:16651658
- Ptpn6 (protein tyrosine phosphatase, non-receptor type 6): Ptpn6<me-v>/Ptpn6<me-v> PMID:8118868
- Rc3h1 (RING CCCH (C3H) domains 1): Rc3h1<tm1.2Mass>/Rc3h1<tm1.2Mass> PMID:21844204
- Ripply3 (ripply transcriptional repressor 3): Ripply3<tm1Sjt>/Ripply3<tm1Sjt> PMID:21177346
- Rpl22 (ribosomal protein L22): Rpl22<Gt(YHB332)Byg>/Rpl22<Gt(YHB332)Byg> PMID:23990801
- Snrnp40 (small nuclear ribonucleoprotein 40 (U5)): Snrnp40<em1Btlr>/Snrnp40<swp> PMID:31427773
- Tbx1 (T-box 1): Tbx1<tm1Pa>/Tbx1<tm1Pa> PMID:11242110
- Twsg1 (twisted gastrulation BMP signaling modulator 1): Twsg1<tm1Nosa>/Twsg1<tm1Nosa> PMID:12665593
- Zeb1 (zinc finger E-box binding homeobox 1): Zeb1<tm1Yhi>/Zeb1<tm1Yhi> PMID:9126927

Further genes annotated to more specific terms (1):
Ece1

Phenotype: abnormal thymus development
anomaly in the formation and/or differentiation of the thymus
Identifier: MP:0000704
Synonyms: abnormal development of the thymus; abnormal thymic development; abnormal thymus organogenesis
Parent terms: is a abnormal thymus morphology; is a abnormal gland development; is a abnormal immune system development
Child terms with annotated genes: persistent cervical thymus (1)
